PMC6547541-13059 2019 1713 MOESM2 ESM.xlsx-Clo UP-Unnamed 18
Homo sapiens, Enrichr library Rummagene signatures

Study: PMC6547541
Set type: gene sets mined from supplementary tables of open-access papers
Resource: https://rummagene.com/

Labelled up (99):
CARMIL1, CARMIL2, CREB3, DLL4, EDN2, EEF1A2, EIF2B2, EPOR, FGD2, FRMD3, FRMD5, GAS1, GPN1, GPR19, GRM4, H3-3A, H3-5, HIVEP3, HLA-DQB1, HLA-DQB2, KCNJ11, KCNN3, KIF1A, KIF5A, KLHL24,
LARP1, LHFPL5, LYG2, MAGEL2, MAN1C1, MAP6, MAPK8IP2, MEIS3, MEIS3P1, MEIS3P2, MIS18A, MLXIPL, MTSS2, NIPAL1, NR6A1, NRG3, OSBPL1A, OSGIN1, OTOGL, PALB2, PDCL3, PDXK, PF4, PF4V1, PHF1,
PKD1, PNPLA7, PODXL2, PPFIA3, PRKD1, PSD, RAB26, RAB38, RAP1GAP2, RASSF9, RGS11, RGS9, RIC3, RIMBP2, RUFY3, SAA1, SAA2, SCHIP1, SDHB, SGSM1, SH2D3C, SLC12A5, SLC25A5, SLC7A4, SLC8A2,
SNCG, SOBP, SOX4, SSBP4, STMN3, SV2A, SYT16, TMEM175, TMOD1, TMPRSS4, TNF, TNK2, TSPAN2, TTPA, TXK, UMPS, USP2, VEGFB, VTA1, VWC2L, XYLT2, ZFYVE21, ZKSCAN3, ZKSCAN4
